Apoptosis suppressors, FerrDb: gene and evidence
Organism: Homo sapiens

SNAI2: GOBP: negative regulation of apoptotic process [SNAI2 inhibits Apoptosis; go]
PTMS: GOBP: negative regulation of apoptotic process [PTMS inhibits Apoptosis; go]
RASA1: GOBP: negative regulation of apoptotic process [RASA1 inhibits Apoptosis; go]
PYCR1: GOBP: negative regulation of apoptotic process [PYCR1 inhibits Apoptosis; go]
ADAMTS20: GOBP: negative regulation of apoptotic process [ADAMTS20 inhibits Apoptosis; go]
NEFL: GOBP: negative regulation of apoptotic process [NEFL inhibits Apoptosis; go]
SOD1: GOBP: negative regulation of apoptotic process [SOD1 inhibits Apoptosis; go]
RPL10: GOBP: negative regulation of apoptotic process [RPL10 inhibits Apoptosis; go]
URS0000170CF4_9606: GOBP: negative regulation of apoptotic process [URS0000170CF4_9606 inhibits Apoptosis; go]
URS00002524E1_9606: GOBP: negative regulation of apoptotic process [URS00002524E1_9606 inhibits Apoptosis; go]
URS0000574A2C_9606: GOBP: negative regulation of apoptotic process [URS0000574A2C_9606 inhibits Apoptosis; go]
URS00002075FA_9606: GOBP: negative regulation of apoptotic process [URS00002075FA_9606 inhibits Apoptosis; go]
URS00001F1DA8_9606: GOBP: negative regulation of apoptotic process [URS00001F1DA8_9606 inhibits Apoptosis; go]
URS000031E6A1_9606: GOBP: negative regulation of apoptotic process [URS000031E6A1_9606 inhibits Apoptosis; go]
URS000081217E_9606: GOBP: negative regulation of apoptotic process [URS000081217E_9606 inhibits Apoptosis; go]
URS0000D5DAAD_9606: GOBP: negative regulation of apoptotic process [URS0000D5DAAD_9606 inhibits Apoptosis; go]
survivin_human: GOBP: negative regulation of apoptotic process [survivin_human inhibits Apoptosis; go]
bclxl_human dimer: GOBP: negative regulation of apoptotic process [bclxl_human dimer inhibits Apoptosis; go]
FGF20: GOBP: negative regulation of apoptotic process [FGF20 inhibits Apoptosis; go]
NDNF: GOBP: negative regulation of apoptotic process [NDNF inhibits Apoptosis; go]
FGF10: GOBP: negative regulation of apoptotic process [FGF10 inhibits Apoptosis; go]
PRKCH: GOBP: negative regulation of apoptotic process [PRKCH inhibits Apoptosis; go]
ROCK1: GOBP: negative regulation of apoptotic process [ROCK1 inhibits Apoptosis; go]
FOXE3: GOBP: negative regulation of apoptotic process [FOXE3 inhibits Apoptosis; go]
CD74: GOBP: negative regulation of apoptotic process [CD74 inhibits Apoptosis; go]
